Set: akt1
Organism: Homo sapiens
Source: Harmonizome dataset GeneRIF Biological Term Annotations
Set type: biological term
Association: gene-biological term associations from literature-supported statements describing functions of genes
Measurement: association by literature curation
v-akt murine thymoma viral oncogene homolog 1. The serine-threonine protein kinase encoded by the AKT1 gene is catalytically inactive in serum-starved primary and immortalized fibroblasts. AKT1 and the related AKT2 are activated by platelet-derived growth factor. The activation is rapid and specific, and it is abrogated by mutations in the pleckstrin homology domain of AKT1. It was shown that the activation occurs through phosphatidylinositol 3-kinase. In the developing nervous system AKT is a critical mediator of growth factor-induced neuronal survival. Survival factors can suppress apoptosis in a transcription-independent manner by activating the serine/threonine kinase AKT1, which then phosphorylates and inactivates components of the apoptotic machinery. Mutations in this gene have been associated with the Proteus syndrome. Multiple alternatively spliced transcript variants have been found for this gene. [provided by RefSeq, Jul 2011] (NCBI Entrez Gene Database, 207)

Genes (130):
- ABL1 (ABL proto-oncogene 1, non-receptor tyrosine kinase)
- ACTN4 (actinin alpha 4)
- AKT1 (AKT serine/threonine kinase 1)
- AKT2 (AKT serine/threonine kinase 2)
- AKT3 (AKT serine/threonine kinase 3)
- AKTIP (AKT interacting protein)
- AR (androgen receptor)
- ARRB1 (arrestin beta 1)
- AURKA (aurora kinase A)
- BCL10 (BCL10 immune signaling adaptor)
- BCR (BCR activator of RhoGEF and GTPase)
- BMP4 (bone morphogenetic protein 4)
- BRAF (B-Raf proto-oncogene, serine/threonine kinase)
- BRCA1 (BRCA1 DNA repair associated)
- BTN1A1 (butyrophilin subfamily 1 member A1)
- CALM1 (calmodulin 1)
- CASP3 (caspase 3)
- CAV1 (caveolin 1)
- CFLAR (CASP8 and FADD like apoptosis regulator)
- COMT (catechol-O-methyltransferase)
- CREB1 (cAMP responsive element binding protein 1)
- CRTC2 (CREB regulated transcription coactivator 2)
- CTBP1 (C-terminal binding protein 1)
- CTNNB1 (catenin beta 1)
- CXCL12 (C-X-C motif chemokine ligand 12)
- DAB2 (DAB adaptor protein 2)
- DNMT1 (DNA methyltransferase 1)
- DRD2 (dopamine receptor D2)
- E2F1 (E2F transcription factor 1)
- EGFR (epidermal growth factor receptor)
- EIF4EBP1 (eukaryotic translation initiation factor 4E binding protein 1)
- EMSY (EMSY transcriptional repressor, BRCA2 interacting)
- ERBB2 (erb-b2 receptor tyrosine kinase 2)
- ERBB3 (erb-b2 receptor tyrosine kinase 3)
- ERBB4 (erb-b2 receptor tyrosine kinase 4)
- ESR1 (estrogen receptor 1)
- ESR2 (estrogen receptor 2)
- FAM110C (family with sequence similarity 110 member C)
- FAM32A (family with sequence similarity 32 member A)
- FGF2 (fibroblast growth factor 2)
- FGFR3 (fibroblast growth factor receptor 3)
- FOXO1 (forkhead box O1)
- HDAC3 (histone deacetylase 3)
- HEXA (hexosaminidase subunit alpha)
- HEXB (hexosaminidase subunit beta)
- HIF1A (hypoxia inducible factor 1 subunit alpha)
- HRAS (HRas proto-oncogene, GTPase)
- INS (insulin)
- IRS1 (insulin receptor substrate 1)
- IRS2 (insulin receptor substrate 2)
- IWS1 (interacts with SUPT6H, CTD assembly factor 1)
- KCNJ1 (potassium inwardly rectifying channel subfamily J member 1)
- KLF4 (KLF transcription factor 4)
- KRAS (KRas proto-oncogene, GTPase)
- KRT18 (keratin 18)
- KRT8 (keratin 8)
- LIF (LIF interleukin 6 family cytokine)
- LRRK2 (leucine rich repeat kinase 2)
- LRRTM1 (leucine rich repeat transmembrane neuronal 1)
- MAP2K4 (mitogen-activated protein kinase kinase 4)
- MAPK1 (mitogen-activated protein kinase 1)
- MAPK3 (mitogen-activated protein kinase 3)
- MAPK8IP1 (mitogen-activated protein kinase 8 interacting protein 1)
- MAPK8IP3 (mitogen-activated protein kinase 8 interacting protein 3)
- MAPK9 (mitogen-activated protein kinase 9)
- MDM2 (MDM2 proto-oncogene)
- MEN1 (menin 1)
- MIR133B (microRNA 133b)
- MIR149 (microRNA 149)
- MIR302A (microRNA 302a)
- MIR367 (microRNA 367)
- MLH1 (mutL homolog 1)
- MSH2 (mutS homolog 2)
- MTOR (mechanistic target of rapamycin kinase)
- MYC (MYC proto-oncogene, bHLH transcription factor)
- NAMPT (nicotinamide phosphoribosyltransferase)
- NFKB1 (nuclear factor kappa B subunit 1)
- NOG (noggin)
- NOS3 (nitric oxide synthase 3)
- NRAS (NRAS proto-oncogene, GTPase)
- NRG1 (neuregulin 1)
- PAK1 (p21 (RAC1) activated kinase 1)
- PALLD (palladin, cytoskeletal associated protein)
- PARD6A (par-6 family cell polarity regulator alpha)
- PCBP1 (poly(rC) binding protein 1)
- PDPK1 (3-phosphoinositide dependent protein kinase 1)
- PGR (progesterone receptor)
- PHLPP1 (PH domain and leucine rich repeat protein phosphatase 1)
- PHLPP2 (PH domain and leucine rich repeat protein phosphatase 2)
- PIK3CA (phosphatidylinositol-4,5-bisphosphate 3-kinase catalytic subunit alpha)
- PIK3CG (phosphatidylinositol-4,5-bisphosphate 3-kinase catalytic subunit gamma)
- PIK3R1 (phosphoinositide-3-kinase regulatory subunit 1)
- PKD2 (polycystin 2, transient receptor potential cation channel)
- PPP1CA (protein phosphatase 1 catalytic subunit alpha)
- PPP1CB (protein phosphatase 1 catalytic subunit beta)
- PREX1 (phosphatidylinositol-3,4,5-trisphosphate dependent Rac exchange factor 1)
- PRKDC (protein kinase, DNA-activated, catalytic subunit)
- PTEN (phosphatase and tensin homolog)
- PTGS2 (prostaglandin-endoperoxide synthase 2)
- PTK2 (protein tyrosine kinase 2)
- RAC1 (Rac family small GTPase 1)
- RAD51 (RAD51 recombinase)
- RAF1 (Raf-1 proto-oncogene, serine/threonine kinase)
- RET (ret proto-oncogene)
- RHOC (ras homolog family member C)
- RPS6KB1 (ribosomal protein S6 kinase B1)
- RTN4 (reticulon 4)
- RUNX3 (RUNX family transcription factor 3)
- SGK1 (serum/glucocorticoid regulated kinase 1)
- SIRT6 (sirtuin 6)
- SKP2 (S-phase kinase associated protein 2)
- SLC20A1 (solute carrier family 20 member 1)
- SMO (smoothened, frizzled class receptor)
- SRC (SRC proto-oncogene, non-receptor tyrosine kinase)
- STAT3 (signal transducer and activator of transcription 3)
- STIM1 (stromal interaction molecule 1)
- SYAP1 (synapse associated protein 1)
- TAL1 (TAL bHLH transcription factor 1, erythroid differentiation factor)
- TCF7L2 (transcription factor 7 like 2)
- TGFB1 (transforming growth factor beta 1)
- TGFB2 (transforming growth factor beta 2)
- TKT (transketolase)
- TNFSF10 (TNF superfamily member 10)
- TP53 (tumor protein p53)
- UVRAG (UV radiation resistance associated)
- VEGFA (vascular endothelial growth factor A)
- VIM (vimentin)
- WNK1 (WNK lysine deficient protein kinase 1)
- XBP1 (X-box binding protein 1)
- XPC (XPC complex subunit, DNA damage recognition and repair factor)
